Organism: Homo sapiens
Source: Harmonizome dataset HMDB Metabolites of Enzymes
Set type: metabolite
Association: protein-metabolite associations by manual literature curation
Measurement: association by literature curation

Genes (34):
- PNLIPRP1 (pancreatic lipase related protein 1)
- APOA5 (apolipoprotein A5)
- CPT2 (carnitine palmitoyltransferase 2)
- PNLIP (pancreatic lipase)
- LIPG (lipase G, endothelial type)
- CD36 (CD36 molecule (CD36 blood group))
- PNPLA3 (patatin like domain 3, 1-acylglycerol-3-phosphate O-acyltransferase)
- MOGAT2 (monoacylglycerol O-acyltransferase 2)
- PNLIPRP2 (pancreatic lipase related protein 2 (gene/pseudogene))
- CETP (cholesteryl ester transfer protein)
- LIPE (lipase E, hormone sensitive type)
- APOC3 (apolipoprotein C3)
- DGAT2 (diacylglycerol O-acyltransferase 2)
- CPT1B (carnitine palmitoyltransferase 1B)
- MTTP (microsomal triglyceride transfer protein)
- PNPLA4 (patatin like domain 4, phospholipase and triacylglycerol lipase)
- PLB1 (phospholipase B1)
- MGLL (monoglyceride lipase)
- APOE (apolipoprotein E)
- DGAT1 (diacylglycerol O-acyltransferase 1)
- CPT1A (carnitine palmitoyltransferase 1A)
- SLC27A1 (solute carrier family 27 member 1)
- LIPF (lipase F, gastric type)
- LIPA (lipase A, lysosomal acid type)
- CES1 (carboxylesterase 1)
- MOGAT1 (monoacylglycerol O-acyltransferase 1)
- P4HB (prolyl 4-hydroxylase subunit beta)
- CEL (carboxyl ester lipase)
- APOB (apolipoprotein B)
- APOA4 (apolipoprotein A4)
- APOA1 (apolipoprotein A1)
- LPL (lipoprotein lipase)
- LIPC (lipase C, hepatic type)
- MOGAT3 (monoacylglycerol O-acyltransferase 3)

Gene set: TG(20:1(11Z)/22:2(13Z,16Z)/20:4(8Z,11Z,14Z,17Z))
Link: http://www.hmdb.ca/metabolites/HMDB50694
